Organism: Homo sapiens
Source: miEAA, NPInter precursor

microRNAs (1):
hsa-mir-421

microRNA set: RP5-836J3.1
